# structural constituent of ribosome

Organism: Xenopus laevis
Source: Gene Ontology annotations
Aspect: molecular function
Evidence codes: IEA electronic annotation; ISS sequence or structural similarity

The action of a molecule that contributes to the structural integrity of the ribosome.

Genes annotated directly (3):
- mrpl45.L (mitochondrial ribosomal protein L45 L homeolog): enables, ISS (part of mitochondrial translation; part of mitochondrial large ribosomal subunit)
- mrps24.S (mitochondrial ribosomal protein S24 S homeolog): enables, ISS
- mrps7.L (mitochondrial ribosomal protein S7 L homeolog): enables, ISS

Genes annotated directly: enables, IEA (191):
rps6.S, mrpl52.L, rps20.L, rps2.S, rpl32.L, rpl18.S, mrps15.L, mrpl16.S, rsl24d1.S, rpl22.S, rpsa.L, mrpl32.S, rps19.S, rps26.L, rps27l.S, rpl19.L, rpl27a.S, rps28.L, mrpl3.S, mrps2.S, rps5.L, rps20.S, rpl35.S, mrpl32.L, rpl34.L,
mrps21.L, mrps9.L, rpl15.S, mrpl23.S, rps10.L, mrps16.L, rps6.L, rpl4.L, rps15.L, rps3a.S, rpl3l.L, mrps25.S, rpl10.S, rps27a.S, rpl19.S, rpl3.S, mrps11.L, rpl12.L, rpl29.L, rpl12.S, mrps35.L, rpl17.L, rpl22.L, mrps6.S, mrps12.L,
rps19.L, rpl17.S, rps5.S, rpl4.S, mrpl27.L, rpl5.S, rps3.L, mrpl28.L, rpl26l1.L, rpl15.L, rps27l.L, mrpl43.L, mrps21.S, rps21.S, rps13.S, rpl37.L, mrps25.L, rpl10a.S, rps16.L, rpl27.S, rps2.L, mrpl11.L, mrpl12.L, rps8.L, rpl9.L,
mrps18b.S, rpl27a.L, rpl35a.S, rpl35.L, rpl26l1.S, rplp2.L, mrpl33.L, mrps31.L, rpl5.L, rps13.L, fau.S, rpl13.S, rps27a.L, rpl34.S, rpl11.S, rpl3.L, rplp1.L, mrps34.S, rpl21.L, mrpl11.S, mrpl14.L, rps27.S, rpl27.L, rps3a.L, mrps5.L,
rps9.S, rps12.L, rpl23a.L, rps25.L, rpl24.L, rps11.L, rpl18a.S, mrpl46.S, mrpl2.L, rps21.L, mrpl37.L, rpl29.S, mrps17.L, rps24.L, mrpl47.L, mrps2.L, mrps18b.L, rpl37a.L, rpl18.L, rpl32.S, mrpl18.L, rpl31.S, rpl36.L, rpl38.S, mrpl35.L,
mrpl15.L, mrpl46.L, mrpl4.L, rpl23a.S, rpl28.S, fau.L, rplp2.S, rps12.S, rpl28.L, mrpl20.L, rps7.S, rps4x.S, mrps12.S, mrpl13.S, mrps31.S, rpl24.S, mrps18a.L, rps29.S, rps16.S, mrpl49.L, mrps18c.L, rpl8.S, rpl6.S, rpl18a.L, rps26.S,
rps8.S, mrps30.S, rps14.L, rpl8.L, rpl38.L, rpl37.S, rps15.S, rpl10.L, mrpl9.S, rpl14.S, mrpl19.S, rpl6.L, mrps18c.S, rps15a.S, rpl13a.S, rps10.S, rpl36a.L, mrps14.S, rps18.S, rpl13a.L, rpl11.L, rpl39.S, mrpl24.L, rpsa.S, rps4x.L,
mrpl30.S, rsl24d1.L, rps7.L, mrpl3.L, mrpl17.S, mrpl55.L, rps17.L, rpl30.L, rplp2l.S, rps23.S, mrps30.L, rpl23.L, uba52.S, rpl22l1.L, rps3.S, rpl30.S

Genes annotated directly: enables, IEA; ISS (4):
mrpl41.L mrpl41.S mrpl51.L mrpl52.S

Identifier: GO:0003735
Parent terms: is a structural molecule activity
